Organism: Homo sapiens
Source: Harmonizome dataset HMDB Metabolites of Enzymes
Set type: metabolite
Association: protein-metabolite associations by manual literature curation
Measurement: association by literature curation

Genes (34):
- APOA1 (apolipoprotein A1)
- APOA4 (apolipoprotein A4)
- APOA5 (apolipoprotein A5)
- APOB (apolipoprotein B)
- APOC3 (apolipoprotein C3)
- APOE (apolipoprotein E)
- CD36 (CD36 molecule (CD36 blood group))
- CEL (carboxyl ester lipase)
- CES1 (carboxylesterase 1)
- CETP (cholesteryl ester transfer protein)
- CPT1A (carnitine palmitoyltransferase 1A)
- CPT1B (carnitine palmitoyltransferase 1B)
- CPT2 (carnitine palmitoyltransferase 2)
- DGAT1 (diacylglycerol O-acyltransferase 1)
- DGAT2 (diacylglycerol O-acyltransferase 2)
- LIPA (lipase A, lysosomal acid type)
- LIPC (lipase C, hepatic type)
- LIPE (lipase E, hormone sensitive type)
- LIPF (lipase F, gastric type)
- LIPG (lipase G, endothelial type)
- LPL (lipoprotein lipase)
- MGLL (monoglyceride lipase)
- MOGAT1 (monoacylglycerol O-acyltransferase 1)
- MOGAT2 (monoacylglycerol O-acyltransferase 2)
- MOGAT3 (monoacylglycerol O-acyltransferase 3)
- MTTP (microsomal triglyceride transfer protein)
- P4HB (prolyl 4-hydroxylase subunit beta)
- PLB1 (phospholipase B1)
- PNLIP (pancreatic lipase)
- PNLIPRP1 (pancreatic lipase related protein 1)
- PNLIPRP2 (pancreatic lipase related protein 2 (gene/pseudogene))
- PNPLA3 (patatin like domain 3, 1-acylglycerol-3-phosphate O-acyltransferase)
- PNPLA4 (patatin like domain 4, phospholipase and triacylglycerol lipase)
- SLC27A1 (solute carrier family 27 member 1)

Gene list: TG(15:0/22:5(7Z,10Z,13Z,16Z,19Z)/20:2n6)
Link: http://www.hmdb.ca/metabolites/HMDB43759
